# Hypertension

Organism: Homo sapiens
Source: Harmonizome dataset DisGeNET Gene-Disease Associations
Set type: disease
Association: gene-disease associations curated from genetic association studies
Measurement: genetic association by data aggregation from genome-wide association and other genetic association studies

Persistently high systemic arterial BLOOD PRESSURE. Based on multiple readings (BLOOD PRESSURE DETERMINATION), hypertension is currently defined as when SYSTOLIC PRESSURE is consistently greater than 140 mm Hg or when DIASTOLIC PRESSURE is consistently 90 mm Hg or more. (Experimental Factor Ontology, EFO_0000537)

Genes (157):
ADIPOQ, IKBKB, TNFRSF1A, FH, PRL, ZNF469, GRK2, TBL2, GTF2I, VHL, GDE1, ADRB1, FN1, NPPB, KIF1B, CXCL10, COL4A1, ADM, ADRA1A, KCNMB1, MMP2, VEGFA, MBL2, ANO1, SERPINF2,
ABCB1, RAPGEF5, ITGB1BP2, KLK1, ACR, RET, YY1AP1, COL3A1, CDK5RAP3, ELN, CAPN1, DLST, LEP, SOCS3, VPS51, DPP4, NR3C1, SDHAF2, FBL, AGTR1, SDHA, SLC9A1, SRI, SDHD, SGK1,
APOE, NR3C2, CTRL, TIMP2, JAK2, GCKR, CX3CL1, PSMB10, SI, PRKAR1A, CHGA, PTGER3, TNF, SLC25A11, NOS3, PPARA, GDNF, AGTR2, PTGS2, TRPM8, CCHCR1, ANGPT2, GTF2IRD1, CLIP2, TGFB1,
PDGFA, LOX, SLC33A1, SDHB, CCL2, AVP, DLD, HSD11B2, AGT, OR10A4, GJA5, REN, HCRT, AVPR1A, TM7SF2, EIF4G2, VAC14, FGF21, APLN, MMP9, SUCNR1, CXCR3, PSMD9, TLR4, ALMS1,
HMOX1, CRP, EDN1, BDNF, IL11, STAT1, ACE, HDAC8, FIG4, SMAD3, GJA1, MDH2, SDHC, MGAM, NPR1, SHBG, LEPR, ATM, ANGPT1, PYY, BCS1L, NOS1, SELENBP1, LIMK1, LIF,
RELA, ACE2, LAMA2, RFC2, ROS1, TMSB4X, SLC9A3, PTGS1, MME, TRIP11, SPP1, CTF1, RAC1, G6PD, MAX, SCNN1B, COL17A1, HIF1A, OGN, MAPK3, BCL10, PKD1, SLC8A1, NPR3, TMEM127,
MIF, CYP11B2, MAS1, CAPN9, SLC6A4, MPO, BAZ1B

Link: https://www.disgenet.org/browser/0/1/0/C0745136
